# Hepatobiliary disease

Organism: Homo sapiens
Source: DisGeNET, all sources
Class: Disease or Syndrome

Score below 0.1, mostly text-mined (14):
- FBN2 (fibrillin 2)
- FECH (ferrochelatase)
- AKR1B1 (aldo-keto reductase family 1 member B)
- FLVCR2 (FLVCR choline and putative heme transporter 2)
- CFTR (CF transmembrane conductance regulator)
- FDXR (ferredoxin reductase)
- ABCB4 (ATP binding cassette subfamily B member 4)
- SERPINA1 (serpin family A member 1)
- TP53 (tumor protein p53)
- KMT2D (lysine methyltransferase 2D)
- TJP2 (tight junction protein 2)
- KMT2B (lysine methyltransferase 2B)
- NR1H4 (nuclear receptor subfamily 1 group H member 4)
- MIR210 (microRNA 210)

UMLS: C0267792
